Relations of Homo sapiens RIF1 in curated interaction databases, through Pathway Commons

RIF1 interacts with ACTC1 (BioGRID) [PMID 30890647]; ADGRG2 (BioGRID) [PMID 33961781]; AKR1C3 (IntAct) [PMID 16169070]; ALKBH3 (BioGRID) [PMID 25944111]; AMOT (IntAct/BioGRID) [PMID 24366813]; ANKRD24 (IntAct) [PMID 16169070]; APEX1 (BioGRID) [PMID 28986522, 34079125]; APLNR (BioGRID) [PMID 33961781]; ARHGAP29 (BioGRID) [PMID 32203420]; ARHGAP31 (BioGRID) [PMID 32203420]; ARHGEF1 (BioGRID) [PMID 32203420]; ARHGEF16 (BioGRID) [PMID 32203420]; ARL3 (IntAct) [PMID 16169070]; ARL4D (BioGRID) [PMID 35844135]; ASF1A (IntAct/BioGRID) [PMID 24981860, 26496610, 28514442, 33961781, 34079125]; ASF1B (IntAct/BioGRID) [PMID 28514442, 33961781]; ATF3 (IntAct) [PMID 16169070]; ATP1B1 (IntAct) [PMID 16169070]; AURKB (IntAct/BioGRID) [PMID 29568061]; BIRC3 (BioGRID) [PMID 30948266]; BLM (IntAct/BioGRID) [PMID 20711169, 23509288, 35271311]; BOC (IntAct) [PMID 16169070]; BRCA1 (IntAct/BioGRID) [PMID 29656893]; BRD2 (BioGRID) [PMID 30554943]; BRD3 (BioGRID) [PMID 30554943].
RIF1 interacts with BRD4 (BioGRID) [PMID 32416067]; BRMS1 (IntAct) [PMID 16169070]; BSG (IntAct/BioGRID) [PMID 28514442, 33961781]; CABIN1 (BioGRID) [PMID 24981860]; CBX1 (IntAct) [PMID 16169070]; CBX3 (BioGRID) [PMID 34079125]; CBX5 (IntAct) [PMID 19498464]; CCDC106 (IntAct) [PMID 16169070]; CCND1 (BioGRID) [PMID 21654808]; CDAN1 (BioGRID) [PMID 24981860]; CDC42 (IntAct) [PMID 16169070]; CDC5L (IntAct/BioGRID) [PMID 20467437]; CDIN1 (BioGRID) [PMID 24981860]; CDK7 (IntAct/BioGRID) [PMID 29568061]; CDK8 (IntAct/BioGRID) [PMID 29568061]; CDKN2C (IntAct) [PMID 16169070]; CETN3 (IntAct) [PMID 16169070]; CFTR (IntAct) [PMID 36012204]; CHRM4 (IntAct/BioGRID) [PMID 28514442]; CIC (BioGRID) [PMID 29844126]; CIT (BioGRID) [PMID 31586073]; CKMT2 (IntAct) [PMID 16169070]; CLEC16A (BioGRID) [PMID 36538041]; CLN3 (IntAct/BioGRID) [PMID 20562859]; COX17 (IntAct) [PMID 16169070].
RIF1 interacts with CPE (IntAct) [PMID 16169070]; CRADD (IntAct) [PMID 16169070]; CRCT1 (IntAct) [PMID 16169070]; CRIPTO (IntAct) [PMID 16169070]; CTBP1 (IntAct) [PMID 31041561]; CTC1 (IntAct/BioGRID) [PMID 30021884]; CUL3 (BioGRID) [PMID 35563538]; CUL7 (BioGRID) [PMID 24711643]; DDIT4 (IntAct) [PMID 16169070]; DDX1 (BioGRID) [PMID 28544931]; DOCK5 (BioGRID) [PMID 32203420]; DOT1L (BioGRID) [PMID 35850772]; EED (BioGRID) [PMID 24457600]; EFTUD2 (BioGRID) [PMID 28515276]; EN1 (IntAct/BioGRID) [PMID 35140242]; EP300 (BioGRID) [PMID 30110629, 33742100]; EPB41L3 (BioGRID) [PMID 24981860]; ERCC6 (BioGRID) [PMID 29203878]; ERP44 (BioGRID) [PMID 24981860]; ESR1 (IntAct/BioGRID) [PMID 31527615]; ETHE1 (IntAct) [PMID 16169070]; F2RL1 (BioGRID) [PMID 33961781]; FANCD2 (BioGRID) [PMID 31180492]; FAS (IntAct) [PMID 16169070]; FOXB1 (IntAct/BioGRID) [PMID 25609649].
RIF1 interacts with FOXC2 (IntAct/BioGRID) [PMID 25609649]; FOXE1 (IntAct/BioGRID) [PMID 25609649]; FOXG1 (IntAct/BioGRID) [PMID 25609649]; FOXL1 (IntAct/BioGRID) [PMID 25609649]; FPR1 (BioGRID) [PMID 33961781]; FPR2 (BioGRID) [PMID 33961781]; FXR1 (IntAct) [PMID 16169070]; GC (IntAct) [PMID 16169070]; GPR17 (BioGRID) [PMID 33961781]; GPR182 (BioGRID) [PMID 33961781]; GPR45 (BioGRID) [PMID 33961781]; GRB2 (IntAct/BioGRID) [PMID 20936779]; GRWD1 (BioGRID) [PMID 29991511]; GSTM4 (IntAct) [PMID 16169070]; H2AZ1 (BioGRID) [PMID 35271311]; H2BC10 (BioGRID) [PMID 34079125]; H2BC21 (BioGRID) [PMID 35271311]; H2BC3 (BioGRID) [PMID 27248496]; H2BC4 (BioGRID) [PMID 34079125]; H2BC6 (BioGRID) [PMID 34079125]; H2BC7 (BioGRID) [PMID 34079125]; H2BC8 (BioGRID) [PMID 34079125]; H3-3A (BioGRID) [PMID 36089195]; H3-3B (BioGRID) [PMID 36089195]; H3C1 (IntAct/BioGRID) [PMID 29568061, 34079125, 36089195].
RIF1 interacts with H3C10 (IntAct/BioGRID) [PMID 29568061, 34079125, 36089195]; H3C11 (IntAct/BioGRID) [PMID 29568061, 34079125, 36089195]; H3C12 (IntAct/BioGRID) [PMID 29568061, 34079125, 36089195]; H3C2 (IntAct/BioGRID) [PMID 29568061, 34079125, 36089195]; H3C3 (IntAct/BioGRID) [PMID 29568061, 34079125, 36089195]; H3C4 (IntAct/BioGRID) [PMID 29568061, 34079125, 36089195]; H3C6 (IntAct/BioGRID) [PMID 29568061, 34079125, 36089195]; H3C7 (IntAct/BioGRID) [PMID 29568061, 34079125, 36089195]; H3C8 (IntAct/BioGRID) [PMID 29568061, 34079125, 36089195]; H4C1 (BioGRID) [PMID 27248496, 30804502]; H4C11 (BioGRID) [PMID 27248496, 30804502]; H4C12 (BioGRID) [PMID 27248496, 30804502]; H4C13 (BioGRID) [PMID 27248496, 30804502]; H4C14 (BioGRID) [PMID 27248496, 30804502]; H4C15 (BioGRID) [PMID 27248496, 30804502]; H4C16 (BioGRID) [PMID 27248496, 30804502]; H4C2 (BioGRID) [PMID 27248496, 30804502]; H4C3 (BioGRID) [PMID 27248496, 30804502]; H4C4 (BioGRID) [PMID 27248496, 30804502]; H4C5 (BioGRID) [PMID 27248496, 30804502]; H4C6 (BioGRID) [PMID 27248496, 30804502]; H4C8 (BioGRID) [PMID 27248496, 30804502]; H4C9 (BioGRID) [PMID 27248496, 30804502]; HAPSTR1 (BioGRID) [PMID 35776542]; HDAC11 (IntAct/BioGRID) [PMID 23752268].
RIF1 interacts with HDLBP (BioGRID) [PMID 36244648]; HIRA (BioGRID) [PMID 24981860]; HLA-B (BioGRID) [PMID 33961781]; HLA-DQA1 (IntAct) [PMID 16169070]; HMGA1 (BioGRID) [PMID 35271311]; HMGB1 (IntAct) [PMID 16169070]; HMOX2 (IntAct) [PMID 16169070]; HPDL (BioGRID) [PMID 22939629]; HSPB1 (IntAct) [PMID 16169070]; HSPB3 (IntAct) [PMID 16169070]; HSPBP1 (IntAct) [PMID 16169070]; HSPE1 (IntAct) [PMID 16169070]; ID2 (IntAct) [PMID 16169070]; IDH2 (BioGRID) [PMID 24981860]; ITFG1 (BioGRID) [PMID 25437307]; ITGB3BP (IntAct) [PMID 16169070]; JUN (IntAct) [PMID 25609649]; KDM4C (IntAct/BioGRID) [PMID 24981860]; KLHL20 (IntAct) [PMID 16169070]; KLK10 (IntAct) [PMID 16169070]; KPNA4 (BioGRID) [PMID 35271311]; LAMA4 (IntAct) [PMID 16169070]; LAMP3 (IntAct/BioGRID) [PMID 28514442]; LAMTOR5 (IntAct) [PMID 16169070]; LATS1 (BioGRID) [PMID 35941108].
RIF1 interacts with LINC00839 (BioGRID) [PMID 30631154]; LMNA (BioGRID) [PMID 22412018, 32344865]; LRRK2 (IntAct/BioGRID) [PMID 23075850, 31046837]; LRWD1 (BioGRID) [PMID 31160578]; MAD2L1BP (IntAct) [PMID 16169070]; MAPK6 (IntAct/BioGRID) [PMID 26972000]; MAS1 (BioGRID) [PMID 33961781]; MATR3 (BioGRID) [PMID 29884807]; MAU2 (BioGRID) [PMID 31010829]; MCF2L2 (BioGRID) [PMID 32203420]; MDC1 (IntAct/BioGRID) [PMID 29656893]; MEN1 (BioGRID) [PMID 35850772]; MFSD4A (BioGRID) [PMID 33961781]; MGARP (BioGRID) [PMID 33961781]; MLLT3 (IntAct) [PMID 16169070]; MNAT1 (IntAct) [PMID 16169070]; MOB4 (IntAct) [PMID 16169070]; MPHOSPH6 (IntAct) [PMID 16169070]; MRGBP (BioGRID) [PMID 26344197]; MRPL50 (BioGRID) [PMID 22939629]; MRPS12 (IntAct) [PMID 16169070]; MRPS6 (IntAct) [PMID 16169070]; MYC (IntAct/BioGRID) [PMID 21150319, 29467282, 36424410]; MYO1E (BioGRID) [PMID 35271311]; NAA40 (BioGRID) [PMID 33916271].
RIF1 interacts with NACA (IntAct) [PMID 16169070]; NECAP1 (BioGRID) [PMID 35271311]; NFKB1 (IntAct) [PMID 25609649]; NGEF (BioGRID) [PMID 32203420]; NOTCH1 (IntAct/BioGRID) [PMID 23022380]; NRBP1 (IntAct) [PMID 16169070]; NUCKS1 (BioGRID) [PMID 35271311]; NUDT21 (BioGRID) [PMID 26344197]; NUMA1 (BioGRID) [PMID 35271311]; NUP43 (BioGRID) [PMID 37689310]; OBSL1 (BioGRID) [PMID 24711643]; OCIAD1 (BioGRID) [PMID 33961781]; OST4 (BioGRID) [PMID 35271311]; P2RY10 (BioGRID) [PMID 33961781]; P2RY8 (BioGRID) [PMID 33961781]; PAEP (IntAct) [PMID 16169070]; PAFAH1B3 (IntAct) [PMID 16169070]; PAGE4 (BioGRID) [PMID 32698014]; PCDHA4 (IntAct) [PMID 16169070]; PDCD5 (IntAct) [PMID 16169070]; PDS5A (BioGRID) [PMID 31010829]; PFDN1 (IntAct) [PMID 16169070]; PFN1 (IntAct) [PMID 16169070]; PHF8 (IntAct/BioGRID) [PMID 26496610]; PIAS4 (BioGRID) [PMID 29234018].
RIF1 interacts with PITRM1 (BioGRID) [PMID 22939629]; PLEKHA4 (IntAct/BioGRID) [PMID 16169070, 31091453]; PNP (IntAct) [PMID 16169070]; POLR2C (IntAct) [PMID 16169070]; POLR3F (IntAct) [PMID 16169070]; POT1 (BioGRID) [PMID 21988832]; PPP1CA (BIND/IntAct/BioGRID) [PMID 15231748, 22321011, 26186194, 27173435, 27880917, 28330616 and 3 more]; PPP1CB (IntAct/BioGRID) [PMID 26496610, 27173435, 28330616]; PPP1CC (IntAct/BioGRID) [PMID 21382349, 23080069, 24366813, 26186194, 26496610, 27880917 and 4 more]; PPP1R3A (BioGRID) [PMID 24366813]; PPP1R7 (IntAct/BioGRID) [PMID 27173435]; PPP2R1A (BioGRID) [PMID 26344197]; PPT1 (BioGRID) [PMID 22939629]; PQBP1 (IntAct) [PMID 16169070]; PRDX2 (BioGRID) [PMID 22939629]; PRMT1 (IntAct/BioGRID) [PMID 16169070, 34728620]; PSG9 (IntAct) [PMID 16169070]; PSMD11 (IntAct) [PMID 16169070]; PSMD2 (IntAct) [PMID 16169070]; PSPC1 (IntAct) [PMID 16169070]; RAB27A (IntAct) [PMID 16169070]; RAF1 (BioGRID) [PMID 36244648]; RBM5 (IntAct) [PMID 16169070]; RFC5 (IntAct) [PMID 16169070]; RHOH (IntAct) [PMID 16169070].
RIF1 interacts with RIT1 (IntAct) [PMID 16169070]; RMI1 (IntAct) [PMID 20711169]; RMI2 (IntAct) [PMID 20711169]; RNF10 (IntAct) [PMID 16169070]; RNF113A (BioGRID) [PMID 34686315]; RNF4 (BioGRID) [PMID 29180619]; RNF41 (BioGRID) [PMID 29560723]; RPA1 (IntAct) [PMID 20711169]; RPA2 (IntAct) [PMID 16169070, 20711169]; RPA3 (IntAct) [PMID 20711169]; RPL37A (IntAct) [PMID 16169070]; RPLP1 (IntAct) [PMID 16169070]; RRM1 (IntAct) [PMID 16169070]; S100A8 (IntAct) [PMID 16169070]; SAT1 (IntAct) [PMID 16169070]; SCN2B (IntAct/BioGRID) [PMID 28514442]; SELENBP1 (IntAct) [PMID 16169070]; SERPINB9 (IntAct) [PMID 16169070]; SH2D3C (IntAct/BioGRID) [PMID 31980649]; SHLD1 (BioGRID) [PMID 30022168]; SHLD2 (IntAct) [PMID 29789392]; SIRT3 (IntAct/BioGRID) [PMID 19343720]; SIRT7 (BioGRID) [PMID 22586326]; SLC15A1 (IntAct/BioGRID) [PMID 28514442, 33961781]; SLC39A9 (IntAct/BioGRID) [PMID 28514442, 33961781].
RIF1 interacts with SLFN11 (BioGRID) [PMID 33536335]; SMARCD1 (BioGRID) [PMID 21988832]; SMC1A (BioGRID) [PMID 31010829]; SMCHD1 (BioGRID) [PMID 24981860]; SMN1 (IntAct) [PMID 16169070]; SMN2 (IntAct) [PMID 16169070]; SMPD3 (IntAct) [PMID 16169070]; SNRPN (IntAct) [PMID 16169070]; SNU13 (IntAct) [PMID 16169070]; SNW1 (IntAct/BioGRID) [PMID 20467437]; SPACA1 (BioGRID) [PMID 33961781]; SPG7 (IntAct) [PMID 16169070]; SPIDR (IntAct/BioGRID) [PMID 23509288]; SSRP1 (BioGRID) [PMID 35271311]; STAG2 (BioGRID) [PMID 31010829]; STAU1 (BioGRID) [PMID 30948266]; STIP1 (BioGRID) [PMID 33239621]; STX5 (IntAct) [PMID 16169070]; SUCLG1 (BioGRID) [PMID 22939629]; SULT1E1 (IntAct) [PMID 16169070]; SUMO2 (BioGRID) [PMID 29234018, 32786267]; SYDE1 (BioGRID) [PMID 32203420]; TEK (IntAct/BioGRID) [PMID 35384245]; TERF2IP (BioGRID) [PMID 12753906, 34079125]; TGIF1 (IntAct) [PMID 16169070].
RIF1 interacts with THOC6 (BioGRID) [PMID 26344197]; TIPARP (BioGRID) [PMID 35439318]; TK1 (IntAct) [PMID 16169070]; TLK2 (BioGRID) [PMID 24981860]; TMED9 (BioGRID) [PMID 22939629]; TMEM9 (BioGRID) [PMID 33961781]; TMEM9B (IntAct/BioGRID) [PMID 28514442, 33961781]; TMSB4X (IntAct) [PMID 16169070]; TNFSF14 (BioGRID) [PMID 33961781]; TOP3A (IntAct) [PMID 20711169]; TOR1AIP1 (BioGRID) [PMID 22939629]; TP53BP1 (IntAct/BioGRID) [PMID 29203878, 29234018, 29656893]; TRDMT1 (IntAct) [PMID 16169070]; TRIM21 (BioGRID) [PMID 24981860]; TRIM67 (BioGRID) [PMID 36215168]; TSPAN6 (IntAct) [PMID 16169070]; UBE2V2 (IntAct) [PMID 16169070]; UBN1 (BioGRID) [PMID 24981860]; UBN2 (BioGRID) [PMID 24981860]; USP14 (BioGRID) [PMID 31740976]; USP37 (BioGRID) [PMID 26299517]; VAV1 (BioGRID) [PMID 32203420]; VCP (BioGRID) [PMID 23383273]; VDAC1 (IntAct/BioGRID) [PMID 30021884]; VDAC3 (IntAct/BioGRID) [PMID 30021884].
RIF1 interacts with VIM (IntAct) [PMID 16169070]; VIPR2 (BioGRID) [PMID 33961781]; VIRMA (BioGRID) [PMID 29507755]; VRK1 (BioGRID) [PMID 35271311]; WDR62 (IntAct) [PMID 16169070]; WWC1 (IntAct) [PMID 16169070]; XRCC6 (BioGRID) [PMID 30585729]; YY1 (IntAct/BioGRID) [PMID 35140242]; ZNF24 (IntAct) [PMID 16169070]; ZRANB1 (BioGRID) [PMID 35944360]; ZUP1 (BioGRID) [PMID 29576527].